Organism: Mus musculus
Source: miEAA, miRTarBase mature

microRNAs (1):
- mmu-miR-340-5p

microRNA set: Pam
